Relations of Saccharomyces cerevisiae ARR3 in curated interaction databases, through Pathway Commons

ARR3 interacts with NAF1 (IntAct) [PMID 14690591].